Organism: Caenorhabditis elegans
Source: WormBase phenotype annotations

Genes whose perturbation gives this phenotype (4):
- chat-1 (CDC50 family protein chat-1): (allele) WBPaper00037899
- rab-10 (Ras-related protein Rab-10): (allele) WBPaper00037899
- rme-1 (Dynamin-type G domain-containing protein): (allele) WBPaper00037899
- tat-1 (Phospholipid-transporting ATPase tat-1): (allele) WBPaper00037899

Phenotype: endocytic recycling compartment organization and biogenesis defective
Animals exhibit disruptions in tubular or tubulo-vesicular structures that function in endocytic transport from early to recycling endosomes.
Identifier: WBPhenotype:0002237
Synonyms: ERC organization and biogenesis defective
Parent terms: is a organelle organization biogenesis variant
